# CA4 field, right

Organism: Homo sapiens
Source: Harmonizome dataset Allen Brain Atlas Adult Human Brain Tissue Gene Expression Profiles
Set type: tissue
Association: gene-tissue associations by differential expression of gene across tissues
Measurement: gene expression by microarray

High expression (1637):
AFF3 ARHGAP39 SHANK3 PPP6R1 KCNQ2 ZNF428 CTRB2 ARHGEF17 KREMEN2 DEAF1 WNT5A LRRC4B ZDHHC19 DPYSL4 CMIP APC SCAF1 VAMP2 TOP1MT DMRTA1 ZNF324B RNPS1P1 REP15 PPARD SHISA6
PTPRS TMEM8B RTN4RL2 MYPOP CHERP CFL1 FOXK2 UNC13C LOC100132304 HOXC12 CST2 ZNF436 PLAC8 GUCY2GP BRSK1 AAK1 AGAP2 TMEM201 PALM B3GAT2 OSR1 ST3GAL2 VWA7 LINC02693 NRP1
SLC25A22 CACNA1I ZNF208 NLGN3 FZD1 TMEM150C SEMA6B HOXB7 HYCC1 CACNG8 PTGS1 RASL11A ASB18 CELF3 KRTAP19-5 TG GPATCH2L LOC652276 RRP7A MINK1 BCL9 ITPK1 PFN2 SACK1H QSOX1
NKD2 NFE2L1 CDC42BPB ANKRD33B BCAS4 OPCML RNASEH1 YBX2 MAPK8IP1 APC2 OR52E8 NCCRP1 EPHA6 STRN4 CHMP1A MYRF-AS1 TMSB4XP8 SPOUT1 LEPROTL1 GRIA1 ORMDL3 MEAK7 USB1 ASCL1 RECK
PLPPR2 LYNX1 ZFYVE27 TACSTD2 FABP3 MPZ B4GALNT3 ADRA2A ZNF469 CPNE6 FLJ38576 PPP2CB ZC3H12D TRPS1 LSM12 VTI1A TSPAN18 NNMT ITM2B ZNF703 LDOC1 RBM15B TAP2 RELB SLC6A17
AP2A1 RNPS1 AJAP1 SREBF2 PPP1R11 PHOSPHO1 MED19 XYLT1 RPTOR FGA SYN1 PIP5K1A HNF1B TNR ABHD12 WNK4 FLJ23867 ADGRA2 SMPD3 CNTN1 PLA2G2D LPCAT1 BSN XYLT2 CCDC43
YWHAE CARM1 PRDM8 PTPRE CBARP SIPA1L3 SLC10A1 PARP8 IRF2BPL THOC6 SLC6A10PB OBP2B SLC22A7 SEMA5B SLC9A2 NRIP3 GPR78 ZNF346 TBC1D10B SCN3B DCTN5 PGBDF HPCA RAPGEFL1 SIGLEC15
FAHD1 SLC16A2 NT5DC3 TEKTL1 RSPO3 UXS1 TRAF7 CYSRT1 ZNF101 LINC01547 OR2A14 MORC1 LY6E DLG4 EPHA4 YWHAB DGKQ LATS2 HUNK TRAK1 TBX5 PRKCG PIP5K1C SOFU1 TSLIG3A
TRHDE CCL17 SYNPO POM121B NACC1 DCC WBP2 ZNF746 PCDHB13 SLC66A2 NAPA IDO1 KMT5A FOXD4L4 CELSR2 SH3RF3 GOLGA8EP KYAT3 DEFB135 RASL10B RAB8B INTS1 SLC34A2 PRKCA C16orf78
GALNT17 MAZ CHST11 MIPEP SLC67A2 STUM MAP2K4 KIT B3GALT6 CNIH2 DGCR2 ACP2 MAN1B1-DT TMEM150B TIPE3 ITIH6 MRPS17 USP12 CSNK1G2 EPN2 LINC00552 ARHGAP35 YWHAEP5 ING5 PLEKHA2
LINC03124 PIK3R2 GRIK5 LIPG FLJ22184 TMED10P1 NCR1 NCOR2 TMEM86A KSR1 TBC1D24 RFPL3S PUS7 NHSL1 PTPN14 FBXL18 PCDH20 PPY PRSS47P EPS15 IGKV1D-8 DLG2 KRTAP17-1 TRPC2 KNDC1
ARHGDIA CLDN18 PNPLA1 UBE2D1 BTBD9 TNFRSF10A MTA3 PSPC1 CIB2 PVT1 AGPAT1 CPE RIMBP2 PEX26 KAZALD1 HS6ST3 NMNAT3 FUT7 LOC441228 AKIRIN2 ZNF837 TAS2R60 SULF2 AFF2 OR10A5
GAS2L3 SUSD4 KCNG3 RNF10 AHDC1 KRTAP4-8 KCNA3 EFNB3 NEURL1B PARD6G-AS1 B3GAT1 NOBOX CAMK2B ZNF71 NOVA2 ABI1 IGF1 TTL GRIA3 LOC644172 DENND10 CD3E INCA1 SMIM10L2B KIF3C
KRT15 TNNI3 BRINP1 BBLN RARA ARHGEF6 TEAD1 SEPTIN3 ARL17B ACTB LINC01120 ARRB2 ZDHHC14 S100A14 POLR2J PPFIBP1 MRGPRX4 PNO1 SYNJ1 TOMM34 SDK1 MUC1 PPM1F TENM4 FAM149A
LRRC72 WDTC1 ACVR1 DSCAM FAM241A ALPK1 APBA1 SLC35G3 KIAA1549 C19orf44 ARL15 SSX2B PKP2 SNPH TMT1B MPPED2 RNF182 CT47A11 KLF12 ADH4 HDGFL2 RBBP4P1 SELENON MLLT3 ZFHX2
NPTXR PPP2R5C TTYH3 C19orf12 MTCL3 CAPZB L1CAM NECTIN3 FAM193B C3AR1 MED12L NECTIN1 NAP1L2 PEAK1 VPS13A MIDN CFAP97D1 ZNF676 RIPOR3 NDUFAF7 PCDHB3 SLITRK3 PALS2 FAM9B SYN2
SAP130 SIN3B PIK3AP1 CACTIN GPATCH11 PPM1E PRKAG2 CXCL6 DMRTA2 BTNL9 NOP14-AS1 DDX6 TANGO2 TTC3 DUSP8 CIBAR1P2 PYY2 MFSD12 WASF1 GALNT18 PNMA8A PRKCI RAP2B PCDHA3 ADD2
CHST12 EXOC7 RAB3A KLK15 ITGA4 CHST1 GDI1 GALNT2 WFDC8 MRPS27 ATOSB KLHL2 NBL1 KRTAP20-3 LIMD2 REM2 ERVV-1 TTLL10 MR1 NR4A3 PCDHGC5 ZNRF4 PCDHB9 C1QBP ERLIN1
B4GALNT1 FURIN MB SPATA31C1 TMEM95 PTPN1 NALF1 NOS1AP GABRP CLINT1 ROCK2 KHSRP UBAP2L DTX3 GDF7 PSD PCDH8 PTGR1 B3GALT1 FAM53C UCN3 CDK5R1 SHOX CLSTN2 IL18R1
CACNA1E KPNA3 KCNN1 TJP3 ACTR2 NAV1 SLC24A3 COL4A1 CPNE2 LPAR4 DCDC1 CNTNAP1 ATP6V0A1 KRTAP19-1 VPS9D1 IGSF9 POMT1 KRTAP13-1 PGBD5 DBN1 CHRNA1 NR3C2 LMBR1 ATXN10 USP32P1
DR1 NOCT PLPPR4 FJX1 LMO2 PRCC EHBP1 CBX8 ZBTB20 MAP3K10 PCSK7 EIF3B ACTG1P4 MAPK8IP3 TOR1A NKIRAS1 EIF4BP3 RAPH1 LOC100132249 RFX1 LEMD3 WIPF3 FGFR1OP2 FAM78A ZNF440
DPP6 AADACL3 NDUFB2-AS1 BIRC3 ADCY9 VPS50 PPY2P LOC728673 RAB40AL FREM2 PLXNA4 PRKACA GRM7 S100A5 EXT1 ARL6 CDK5R2 RNASE4 CDK14 PTPRG NPTX1 EFCC1 VSTM2L PRKCE BIRC7
LRRN2 FAM182B ZBTB45 IAPP TRIM69 RPL34-DT NRP2 BASP1 B3GALT5-AS1 NCKAP1 GEMIN8P4 E2F3 KRT85 ALG12 TAOK2 PABPC4 PRSS57 PELI1 RHBDD2 GRPR MKI67 AHRR SYNGAP1 ITGA9 ACVR1C
IL1RAP MROH6 OR2M7 UBE2E2 DEFB130A DNAJB13 CENPO FOCAD CLEC18B LRP8 ERGIC1 GREM2 CMTR1 TSPAN16 VGLL2 KRTAP19-4 DENND1A CELSR3 ZNF286A HEATR1 LRRC15 TAFA5 HHIP-AS1 KCNN2 PES1
TP53RK SEH1L HCG9 TRIM49B PYCR3 TACC3 BEX3 ANO9 SMCO3 HMGA1 VASH2 IL27RA KCNMB2 ANO5 COQ2 ATP1B4 ARFGEF2 STIM2 CISH FKBP1A EIF3H JPH3 DNAJC5 PAPOLG DPY19L3
FBRSL1 CTBP1-DT CRMP1 ARSB LSAMP SFMBT2 TAC4 PCNX3 FHL1 MIER2 DDI2 DMXL2 AK5 OR10G3 NCAM1-AS1 ATXN3L SOCS2 C2CD2L PCDH1 RDH16 NOLC1 PREPL CBX6 TAAR5 CADM2
DCLK2 CGB1 TBC1D13 MATR3 LRP12 ENO4 PRRC2B NAT16 BRD2 HOMER2 RGMB RNF44 MMP17 VWA5B2 HMGB4 PIK3R5 NAV3 MYCNOS MTMR1 DOCK4 EIF4E3 CCDC158 UBE2O PANK2 RIPK2
PPP2R5D EBP CCDC9 IRS2 GATAD2A POLR2J2 LOC441666 KRT9 ZSCAN2 CD300LD-AS1 LOC100130331 GVINP1 MAP4K3 ZNF189 RALGPS2 MTSS2 BRD3OS DMD ARID1B DOCK9 AVPR1A LINC00319 ZNF354A WBP1L TBX10
CBFA2T2 SNAP91 SLC51B MRTFA DRC9 C3orf22 TRIM5 NUTM2F SKA3 MYH9 TAAR2 NOP56P2 PRMT2IP KCND1 CFL1P1 GNAZ CHRNB2 SIGLEC5 NFXL1 KLF3-AS1 GRK3 ZNF764 CYP2F1 BBS5 OR51A7
PORCN SYT3 CLDN6 EFNA4 TAF5L SAA2 MRPL42P5 OR10A2 ATP2C2 ATP6V1H TFR2 ZC3H3 DSC2 GINS2 KIAA0930 SHISA7 CTBP1 HRH4 BMP7 PMS2P2 RNF126 CHD3 GMNC GPR132 CPLX2
PFDN6 PRB4 SAA1 NAPB SLC25A23 LMTK3 SIRPG ASNS SCN8A GALP SAP30BP NCALD TEX2 CCNY SUB1 EFR3B ELAVL2 CLMB TRIM35 PDZD4 SOCS7 PDK3 OR10A4 PPP1R9B ATF5
DDX49 SSC4D RAB3C FYB2 OR9Q1 C1orf52 ATP1A3 NUDT3 RBPJL ZC3H8 CHPF FBXO34 AGGF1 PLA2G15 CACNB1 PLXNA3 FGFR4 AP2M1 AP2B1 TRPM5 MYADM OR3A1 ST6GALNAC6 HMGXB3 ERCC2
TRIM15 FAM174B FBLN5 MGAT3 OR6M1 FYN RNF151 PALMD ZFAND3 MOB1B LINC00158 OR6C74 TZMP1 MARK2 ADRA1D FGF4 GPR119 CFAP107 POLR2A NETO1 NLGN1 VASH1 ZMAT3 CARMIL2 TLE3
MXD3 GCM1 SHC1 LOC730153 RAPSN ADGRL1 TMPRSS3 SCYL2 KCNK6 CPNE4 FBXO10 CLDN19 NFKBIZ KCTD13 TMEM89 SSTR3 GOLGA2P7 CCDC166 GAST OGFRL1 FAM138F FGF13 C20orf181 SMIM10L2A PI3
C2CD4A EPHA7 KRTAP22-1 CABYR TTC39C GIPR CUL5 FLJ45079 FAM86C1P OR52W1 CPT1C MOB3A NPY6RP SCNN1B PTRH1 SNAPC3 RNF157 BLTP3B FSCB SHANK2 ASB15 DNAJB7 ENGASE TRAPPC14 GPC2
MED15 LOC400553 DCAF4L2 EPHX3 FLJ11292 IL17RD MMD ARMC5 LINC01521 COX8C EMC6 MAGEA6 AGPAT3 GABRB3 KCNG2 SDC3 FAM161B HASPIN LOC391722 ZNF763 NFATC4 CEP85 HOXD8 PTPRN CEACAM21
ZNF69 CIRBP-AS1 DNAL1 RASGRF1 WDR1 IQCJ ANGPT4 GNAO1 ANKRD42 HMGCS1 PCDHB4 C1orf210 GJD3 EXOC4 USH1C DEFB118 RNASE13 ROGDI LOC100288929 CCDC70 SLC22A12 LOC645166 BMS1P4 CSHL1 ACBD4
GHRLOS SNAP25 LETM1 FAM180A PHETA2 SLC17A7 FAM181A SPOCK1 OLMALINC CASP14 NLGN2 LIPN FOXJ3 CAGE1 SLURP1 IRX5 NOP9 VCF1 TMEM158 MRC1 LUC7L LINC00479 RND3 RBFOX1 KCNAB1
TTPAL LINC01233 HMHB1 MIR22HG MED8 TMEM181 GIP PTK2 ATAT1 OR6W1P CNKSR2 PAX9 ACSL4 TMEM213 NF1 CELF4 PIERCE1 EPS15L1 DEFB124 FAM186B DMWD PHF14 GPR155 FCER2 CST5
EPHB2 DUSP4 PAX8-AS1 TYSND1 KLK2 ZNF624 ST14 TNFRSF10B CABIN1 PRM3 LINC01554 NPNT SORT1 TTC19 UNC5C MAP3K5 ZNF311 WNK2 DRC5 LINC01126 DYRK2 LPIN3 SIGLEC6 ZMYM3 DGKZ
ANKRD20A9P CR1 MIR663AHG FEN1 PRSS12 RFC5 SCML2 UBLCP1 OR13H1 SMTNL1 BTBD19 TSC22D1 MAD1L1 PSMA7 OR10G8 EXD2 ACTR3 MED29 RNF185 GPD2 ANTXR2 MYO3A CDK16 DENND6B METTL2A
CEP170B GH1 NPRL3 NCLN RREB1 WASL GRIK4 RYR2 FBLN1 HMGCR LRRC2 TRAF3 CCDC66 RPRD2 CCDC157 CREB3L1 SLC35G1 DLGAP4 RAB29 ASB10 RYR3 WIZ KCNJ6 PRLHR PCDHGB1
LINC01590 LARP1 CYP2B6 NKAIN3 FAM216B LOC727916 MARS1 NEXMIF MRGPRD IFT52 LYZL1 CYTH3 NTN3 TRAF5 FAM204A GPR45 FAM20B TMEM43 REEP6 WDR93 WARS1 APP ACTR3B LINC00654 TUT1
LARGE2 PPFIA3 CLDN7 PSMD13 WDR37 GUF1 MAJIN PF4V1 FCGRT LOC440292 CSNK1G1 TMEM250 SLC17A4 GGNBP1 LRRC10B ANK2 FCN1 FTMT GRIPAP1 BTNL8 POU5F1 MAP1S ZBTB7C-AS2 DPRX GNAQ
WWC1 VPS18 SPRED1 LOC100129478 MGAT4C PCDHB5 PLEKHN1 STYXL1 SOS1 WAS GNB2 RITA1 RAD23B ASB16-AS1 SLC47A1 FOXD4L3 YWHAH-AS1 ST6GALNAC5 LRRC41 BICC1 LOC284648 PCLO ZDHHC24 IPO7 ANKRD20A8P
USP14 TM7SF2 NEUROD6 TMEM174 LOC100132977 SPATC1L DPEP3 CCNC ZFP41 EPHX1 LOC729458 QPCTL KLHL25 POLR1G EGR1 MAPK1 RAPGEF4 TANC1 INHBC GRIA2 C20orf144 SLC4A8 TBC1D22A-AS1 RNASE2CP S1PR4
BIRC2 BZW1 RBM22 ASTL CALHM2 PLPPR5 SPSB4 HELZ2 CARTPT EFNB1 COPS9 MAPRE3 ESPL1 LRRTM1 NFKB2 CATSPER4 TMEM184B ZNF518B SURF4 SLC43A2 SRD5A1 RAB7A AGRP GPR15LG CPSF7
WNT3A PALLD QTMAN SPEG SH3RF1 RGS13 CDH9 FOXH1 CWF19L1 CSMD2 STX6 CERS5 CFAP92 TBXAS1 MBNL1 PRRG3 OR4A15 ZSWIM8 CYFIP2 ZKSCAN3 COLCA1 TGIF2LY RTP2 CST7 ANO8
ARHGEF3 LASP1 BPIFB2 MARCHF4 OAS3 MAFG KRTAP8-1 RNF25 CAMK1 SLC6A6 RUNX3 CSH1 CYB5B KRTAP10-6 ST8SIA3 PML PLPBP TBL3 ACKR4 LINC02907 USP35 CRLF2 CDH11 NCAM2 DNAI2
HOXC11 NPY4R CAPRIN1 CDH16 PRR12 NUTM2D ARGLU1 EMX2OS ACCSL DNAJB5 PPP1R10 UHMK1 SSTR4 IGFBP3 ARRB1 LOC100128364 RAP1GAP ZNF66 ZNF580 FAM86B1 RAB3D KRT71 FXYD3 SRSF5 ZNF639
UBALD2 ATXN7L2 HDAC3 UROS RARRES1 PRR23B LOC79999 MUL1 CNOT12 LRRC10 HEY1 POLR1A DOCK10 ASMTL-AS1 PDE4D GPR27 CLASP1 IL17REL KCNK4 CNTNAP3 HTR7 OR1S1 TENM3 ZNF860 CASKIN2
BHLHE22 PRF1 FAM151B NXNL2 B3GNT7 DMRTC1 NDUFAF6 TTC28 PCDHB7 FNIP2 PCDHB1 TRIO SPANXA2-OT1 NGF LOC100132062 EVX1 ARFGAP2 SLC25A16 RAB38 CALU KDM2A PRDM10-DT IFNL3 ARHGEF11 FMNL1
PTPRA CDK17 UBL4B FAM25A ZNF81 RAB1B TBATA BEX4 MARK4 TAAR8 OR4D10 KCNJ15 PRR23A WDR26 LRRC75A CDC50B CSPG4 HAUS2 VCX3A PMEL PCED1A GFOD1 OR14C36 ROPN1 SLC35F6
BOC NPHS2 CSRNP3 IGF2-AS KCNIP2 VSIG10L SGIP1 GDF1 ADAM6 SV2B CSNK1D SHISA5 LARS1 ZNF138 FUT3 ARHGAP28 ZNF37A VSTM1 CLPS SCAF4 VMAC ZNF668 ACAD10 MIR646HG LOC100130264
GOLGA8CP NAALADL2 ZFP69B XIRP2 BAIAP2 MRPS33 NEUROG3 ZMAT2 CLCN1 C22orf15 CNOT4 CIB3 EIF5A HNRNPKP3 TAF8 GFRAL ITGAD LINC02901 ZNF846 GML ZBTB2 BPIFB3 TDRD9 BARX1 IGFBP5
GPR3 IQSEC2 VPREB1 CBX1 TRPC4 NOC4L NUCB1 PRR3 SLC28A1 SYCE1L DAP LOC391334 SLC26A1 GALNT16 WNT10A PCDHGB2 FRMPD3 ANHX TMEM179 KLHDC7B AP3S1 ENPP7 KRTAP2-1 LRRC27 TENM2
C21orf58 TRARG1 NIN APCS ERC1 ADGRF5P1 CLIP3 C22orf46P DDX11L2 HERC4 B4GALT2 SOX3 MIR137HG ARL8B FEZF2 LHFPL5 TGFB1I1 PROX2 CNRIP1 DNAAF9 FBXL9P NFAM1 FAM171A1 DEFB104A LINC03042
ZNF728 ARTN ATP1B1 TARM1 DIAPH2 TMEM63B SLC67A1-AS CCL22 MEF2D TESC KRT14 ODAM IL20RB SPINK7 SPHK2 ARFRP1 SDK2 ZBTB9 THY1 PHLPP2 MYCL EOLA1-DT NUTM2E LCE6A CCDC159
KRTAP10-11 DLG5 LAIR2 CTNND2 BRD4 SMCO4 SPRED3 ARRDC4 NFATC2IP PDGFRA KRT81 LINC-PINT CNIH3 MESP2 UBE2DNL PEX16 SEMA5A SLC68A1 BABAM2 OR13C4 NDFIP1 SOX21 CTRB1 PLCXD2 LOC100130856
MAGEE1 TNP2 SLC25A45 SFRP2 MAMSTR ZNF92 DKFZP434A062 PWWP2B KDELR1 KRTAP20-1 USP17L25 GHSR CT47B1 SPRY1 C6orf15 SIRPD PCSK5 ARHGAP44 OR2T1 ABHD16B STRADB LOC100294033 JADE3 LGALS14 TRIM29
NDUFA5 XRCC5 HID1 CCL25 DAGLA PNP RPA4 SMARCA1 LGI1 TSPAN10 UCP3 KIF26A ALMS1P1 ZBTB43 JAKMIP1 NOL6 CAMP HYOU1 CPS1-IT1 PDGFB RHPN1 OR2H2 DDX10 PLA2G4F HIGD2B
TATDN2 PRR14L CHAT IDH3A NRG3 ACTR3BP2 CYP4F8 PSRC1 PRSS21 MEFV TRNT1 LOC645752 SDCBP SLC3A1 MIR1915HG UPK2 TMEM198 TSGA10IP VPREB3 SEC61B NPTN TEX44 ZNF16 PPP3CB CDK15
POMK PAK4 RGPD4 ALPP DNAJC14 FAM194C MATN1 DUSP9 MMP28 LOC645181 FBXL19 ROPN1L GLI3 RFPL4A SNHG20 PRSS35 BNIP3 GLOD4 DNAH12 SYT11 RP1L1 WDR7 GGCX LOC729603 ADAM8
CDRT15P3 TMEM151A ZNF883 LOC646938 SNX12 TPD52 RAB11FIP2 RORC TRIM42 GPM6B SIRAL1 P2RX3 DPM2 CPNE7 ENTREP3 TOMM20L FLACC1 LYRM9 SPATA31J1 RASSF5 PIP5K1P1 UBE2I ARC LMAN2 SPANXN5
HPD OR5V1 ANKRD20A3P DDX19A NAMPT CT45A6 FAM86C2P ZWINT APOBEC3D TOP1P2 NETO2 CEACAM16 PABPC5 THBD GAN CORO1C HTR3A NPIPA3 GRID1 TAB3 GIT1 LMBRD2 FOXI3 FBXL8 CASZ1
CSNK2A1 CCDC28A PSORS1C2 SH3BGR ZNRF3 LONP2 OR5F1 CHFR SLC1A1 FASTK OR11A1 RAB18
